UTP diphosphatase activity
Mus musculus, Gene Ontology annotations

Catalysis of the reaction: UTP + H2O = UMP + H+ + diphosphate.

Identifier: GO:0036221
Synonyms: uridine triphosphate pyrophosphohydrolase activity
Parent terms: is a nucleoside triphosphate diphosphatase activity
Aspect: molecular function
Evidence codes: EXP inferred from experiment; IEA electronic annotation; ISO sequence orthology; ISS sequence or structural similarity

Genes annotated directly (2):
- Enpp3 (ectonucleotide pyrophosphatase/phosphodiesterase 3): enables, ISS; IEA; ISO
- Enpp1 (ectonucleotide pyrophosphatase/phosphodiesterase 1): enables, EXP PMID:23027977; IEA; ISO
